Transcription factor: ZNF880 (zinc finger protein 880)
Species: Homo sapiens
Database: ChEA3 tissue library, prostate
Content: genes co-expressed with the factor in samples of this tissue

Co-expressed genes (300):
ZNF708 GCC2 ZNF528 ZNF493 ZNF43 GOLGB1 ZNF431 TET2 KRABD5 ZNF737 SBF2 ZFP14 PHF3 ARHGEF38 CCSER1 DPY19L3 ZNF280D CPLANE1 VPS13B ZNF506 TAB3 ZNF233 ZNF808 CCDC186 THUMPD1
TUT7 ZNF568 ZNF320 ZNF626 ZNF790 ZNF606 PCCA ZNF529 USF3 CA5B STX17 ZNF704 ZNF440 ZNF585A ZNF91 C8orf34 INO80D CTD-2245F17.3 GOLGA4 ZNF667 ARHGAP28 PARD3B ZNF841 EPC1 PLEKHM3
PLCB1 HOOK3 SLC35A3 ZNF470 BCLAF3 ARHGAP12 ZNF677 N4BP2 PLEKHA5 RP11-255H23.2 ZNF321P ZNF254 POU5F2 ZNF136 FBXO25 ZNF224 ZNF552 TRIM33 ZNF426 ZNF226 DAAM1 VPS13C ATP11B ZNF780B ZNF141
PCMTD1 FBXL20 GK5 BMPR1A ATAD2B ATP8A1 ZNF773 ZNF432 PIAS2 ZNF345 LRP2BP UBN2 ZNF587B ZNF587 ZNF268 ZNF549 CFAP69 FAM47E MINDY2 UTY ZNF844 FRK ZNF613 ZNF439 NIPAL2
ZNF33B THAP6 ZNF417 ZNF577 MYO9A ZNF649 BAZ2B MBD5 TLK1 ZNF85 ZNF562 SAR1B SPEF2 RP11-226E21.4 ZNF253 ZNF559-ZNF177 ZNF782 CCDC66 RBM47 ZNF283 BLTP1 ELF2 RC3H1 PATJ RANBP2
TEX9 KIAA0825 ZNF347 ZNF611 RPAP2 GARRE1 DNAJC10 ZNF573 UGGT2 RP11-437B10.1 SENP6 EFCAB6 NOTCH2NLA CENPC ANKRD36B RGPD6 ZNF429 COBLL1 ZNF891 SHPRH N4BP2L2 TTC3 GPALPP1 FARP1 MIPOL1
ZNF559 TRIP11 CDKL5 PHC3 DNAH7 DENND4A TAOK1 NOPCHAP1 TBCK MPDZ HYCC2 ZNF555 ASPA SORBS2 SMAD2 ANKRD36 AGO3 TIGD1 ZNF382 UTRN CACNB4 LIMS1 ZNF675 ZNF480 RP11-1023L17.1
CRLF3 ZNF181 ZNF350 PDE3B GPR155 ZNF850 CHD6 ZNF430 TC2N ZNF333 ZNF793 TMEM192 SMAD4 FAM241A NHLRC2 AMN1 ACTR3C FGF13 AHI1 MRTFB ZNF570 SLX4IP ZNF813 PDLIM5 MPV17L
NPAP1 RNF103 NKTR LCLAT1 BLOC1S6 TNRC6B KANSL1L CLN5 DNAL1 ZNF652 TUNAR ZNF37A ZFYVE16 ZNF674 GABPB1 GRK3 ABCA5 RAB3IP FAM227A ZNF292 HOMER2 CCDC125 MTMR10 AFF1 BBIP1
FNTA MGAT4A KPNA5 DMXL1 USP34 PUS7L RP11-484L7.2 AC074141.3 FSIP2 NEDD4 AC109486.1 ZDHHC21 PARP11 CCDC171 TPH2 CEP350 SMIM31 PGM3 ZKSCAN1 ARL17B NBEA RP11-274B21.1 MYSM1 FMN1 ZNF814
ATP9B ASTN2 SMG1 SLC60A2 TXLNGY HIBCH ZNF264 NXNL2 RORB SMIM8 TMEM106B TMEM45A ZNF586 ICA1L SECISBP2 ARIH1 PIKFYVE CCDC144BP ODF2L CFLAR BRWD1 CHD9 GTF2IP7 ZNF721 SCAI
LPP PARP8 INTS6 ZNF776 ALG11 CTD-2554C21.2 HLA-DQA1 DYNAP POLK SPATA6L PDE6A ZNF33A CREBRF HTN1 SLC24A1 ZNF761 BMS1P1 METTL8 SECISBP2L WDPCP NAALADL2 CEP290 CFAP54 MDM4 APOL4
